beta-galactosidase complex
Aspergillus nidulans FGSC A4, Gene Ontology annotations

A protein complex that possesses beta-galactosidase activity, i.e. catalyzes the hydrolysis of terminal non-reducing beta-D-galactose residues in beta-D-galactosides. In E. coli, the complex is a homotetramer; dimeric and hexameric beta-galactosidase complexes have been observed in other species.

Identifier: GO:0009341
Parent terms: is a catalytic complex
Aspect: cellular component
Evidence codes: IBA biological aspect of ancestor; IEA electronic annotation

Genes annotated directly (2):
- ANIA_03201 (protein lacD): part of, IBA; IEA
- ANIA_02463 (protein lacF): part of, IBA; IEA
